# LINC02242

Organism: Homo sapiens
Source: Enrichr library lncHUB lncRNA Co-Expression
Set type: genes whose expression correlates most with the named gene across public RNA-seq samples
Resource: https://amp.pharm.mssm.edu/lnchub/

Genes (100):
- ADA (adenosine deaminase)
- ADAMTS17 (ADAM metallopeptidase with thrombospondin type 1 motif 17)
- ALLC (allantoicase)
- AMOTL1 (angiomotin like 1)
- ANKRD55 (ankyrin repeat domain 55)
- ATP6AP1L (ATPase H+ transporting accessory protein 1 like (pseudogene))
- BCL11B (BCL11 transcription factor B)
- BEND5 (BEN domain containing 5)
- BRD1 (bromodomain containing 1)
- BTNL9 (butyrophilin like 9)
- C14orf93 (chromosome 14 open reading frame 93)
- C4orf50 (chromosome 4 open reading frame 50)
- CALML3 (calmodulin like 3)
- CBFA2T3 (CBFA2/RUNX1 partner transcriptional co-repressor 3)
- CCDC171 (coiled-coil domain containing 171)
- CCL25 (C-C motif chemokine ligand 25)
- CD1A (CD1a molecule)
- CD1B (CD1b molecule)
- CD1C (CD1c molecule)
- CD1E (CD1e molecule)
- CD247 (CD247 molecule)
- CD3D (CD3 delta subunit of T-cell receptor complex)
- CD3E (CD3 epsilon subunit of T-cell receptor complex)
- CD3G (CD3 gamma subunit of T-cell receptor complex)
- CD8A (CD8 subunit alpha)
- CD8B (CD8 subunit beta)
- CHRM4 (cholinergic receptor muscarinic 4)
- CLEC1A (C-type lectin domain family 1 member A)
- COL27A1 (collagen type XXVII alpha 1 chain)
- CST3 (cystatin C)
- CTSV (cathepsin V)
- CYP26B1 (cytochrome P450 family 26 subfamily B member 1)
- DCDC2C (doublecortin domain containing 2C)
- DCST2 (DC-STAMP domain containing 2)
- DGKA (diacylglycerol kinase alpha)
- ELOVL4 (ELOVL fatty acid elongase 4)
- EPHA1 (EPH receptor A1)
- EPHB6 (EPH receptor B6)
- FAM124A (family with sequence similarity 124 member A)
- FAM240C (family with sequence similarity 240 member C)
- FOXN1 (forkhead box N1)
- GABRA5 (gamma-aminobutyric acid type A receptor subunit alpha5)
- GMFG (glia maturation factor gamma)
- GRAP2 (GRB2 related adaptor protein 2)
- GREP1 (glycine rich extracellular protein 1)
- GUCY2F (guanylate cyclase 2F, retinal)
- ING2 (inhibitor of growth family member 2)
- JAG2 (jagged canonical Notch ligand 2)
- KIAA1614 (KIAA1614)
- KRI1 (KRI1 homolog)
- KRT32 (keratin 32)
- LAT (linker for activation of T cells)
- LCK (LCK proto-oncogene, Src family tyrosine kinase)
- LONRF1 (LON peptidase N-terminal domain and ring finger 1)
- LRTM2 (leucine rich repeat transmembrane protein 2)
- LTB4R (leukotriene B4 receptor)
- MC5R (melanocortin 5 receptor)
- MEIG1 (meiosis/spermiogenesis associated 1)
- MTRFR (mitochondrial translation release factor in rescue)
- NDUFA1 (NADH:ubiquinone oxidoreductase subunit A1)
- NEURL2 (neuralized E3 ubiquitin protein ligase 2)
- NFKB1 (nuclear factor kappa B subunit 1)
- NTF4 (neurotrophin 4)
- OR10R2 (olfactory receptor family 10 subfamily R member 2)
- OR2L13 (olfactory receptor family 2 subfamily L member 13)
- OXCT1 (3-oxoacid CoA-transferase 1)
- OXCT2 (3-oxoacid CoA-transferase 2)
- PASK (PAS domain containing serine/threonine kinase)
- PAX1 (paired box 1)
- PAX9 (paired box 9)
- PITHD1 (PITH domain containing 1)
- PITPNM2 (phosphatidylinositol transfer protein membrane associated 2)
- PLEKHD1 (pleckstrin homology and coiled-coil domain containing D1)
- PLTP (phospholipid transfer protein)
- PRSS16 (serine protease 16)
- PSMB11 (proteasome subunit beta 11)
- PTCRA (pre T cell antigen receptor alpha)
- PVRIG (PVR related immunoglobulin domain containing)
- RAG2 (recombination activating 2)
- RIGI (RNA sensor RIG-I)
- RNASEH2B (ribonuclease H2 subunit B)
- RUFY4 (RUN and FYVE domain containing 4)
- S100A14 (S100 calcium binding protein A14)
- SEPTIN1 (septin 1)
- SH2D1A (SH2 domain containing 1A)
- SH2D2A (SH2 domain containing 2A)
- SH3TC1 (SH3 domain and tetratricopeptide repeats 1)
- SLC46A1 (solute carrier family 46 member 1)
- SLC46A2 (solute carrier family 46 member 2)
- SLCO5A1 (solute carrier organic anion transporter family member 5A1)
- SPATA25 (spermatogenesis associated 25)
- TBATA (thymus, brain and testes associated)
- TCF7 (transcription factor 7)
- TMEM131L (transmembrane 131 like)
- TMIGD2 (transmembrane and immunoglobulin domain containing 2)
- TP53AIP1 (tumor protein p53 regulated apoptosis inducing protein 1)
- TRAT1 (T cell receptor associated transmembrane adaptor 1)
- VWC2 (von Willebrand factor C domain containing 2)
- ZAP70 (zeta chain of T cell receptor associated protein kinase 70)
- ZBED2 (zinc finger BED-type containing 2)
